Organism: Homo sapiens
Source: Harmonizome dataset TargetScan Predicted Nonconserved microRNA Targets
Set type: microRNA
Association: target gene-microRNA associations predicted using nonconserved miRNA seed sequences
Measurement: association by computational motif search

Genes (453):
RSPH4A, ZNF326, RSAD2, SLC7A13, PLEKHA5, GJB2, TLX1NB, SANBR, TMF1, APLF, PTH2R, CARD18, ADAMTS2, HNMT, MAPK14, AP4E1, COA1, EGFL6, PLPP2, GOLGA6C, ANKRD17, TDRD6, LINC02915, RPGR, CCDC89,
ZNF117, IL12B, RBM41, SLC35G1, TMEM183BP, WARS1, RBBP4, ZNF90, CYP27C1, SYNJ2, ARL5B, PPM1B, FAM135A, TMEM183A, RCBTB2, AP1S3, C1orf115, ASCC3, ST7L, KCNMB2, NSMCE3, CFAP97, NPY2R, CA2, TDG,
PSAT1, WDR26, DPH6, FASTKD5, PSMC2, SEC23B, TRA2B, LRCH1, C5orf24, TTI2, FAM221A, NPL, ZNF506, LAMC1, GABRG1, IMP3, LARP1B, SKAP2, HP1BP3, ACTR3B, EFCAB13, TRIM37, CPAP, PDCD6IP, PLA2G3,
CABYR, GBP3, CHRNA6, ABHD17C, TAF1A, GPC2, IL36G, PCYOX1, ZMYM2, NRG1, DCTN5, ERAP1, SYDE2, NEK4, GJA1, C17orf58, TSPYL4, FIGNL1, CYYR1, ZNF514, SLC9B2, HDHD2, ANKRD34B, TMTC4, LYSMD1,
SAXO6, FTSJ1, PHF20L1, STX2, KCNQ5, HNRNPF, MELK, LRRC34, TMEM45B, ATF1, TMEM168, C1orf141, ZNF548, DLGAP2, CCN1, ELK3, TCF4, ANKRD20A2P, SNRPD1, CD109, KIF1B, KBTBD6, POLR1B, JAM2, IFT57,
SH3YL1, HENMT1, TMEM213, ALG13, SDAD1, WWP1, CTSS, RIN2, SIM1, PTPN9, PGBD1, SNX21, SLC9A9, WDR43, TMEM38B, PCDHB15, DENND1B, RNF128, ANKRD20A1, CDC5L, C2orf69, KLF5, SLC47A1, ARHGAP42, TMED6,
DSE, PTPN2, CHURC1, ETFBKMT, DAPK1, P2RY14, GALNT4, PARP14, OXCT1, GPR4, PHF12, STMP1, PRLR, FAM20B, CHML, SLC6A15, OIP5, SUSD1, USP53, ANKHD1, TOP2A, CD180, PIGZ, EFR3A, CLIC6,
PIRT, TMEM25, CASP3, ILDR2, MAP9, RHAG, GLT6D1, TRIM22, USP33, DNAJC24, ENDOV, POC1B-GALNT4, ATG12, LRRK2, SLC38A9, SBDS, ITGAD, TFEC, ZC4H2, ABCA5, MC2R, GXYLT1, SLAIN1, TBC1D4, EMSY,
C14orf39, BEST4, ZNF491, FAM133B, TAB3, FBXL5, TMOD3, CLCA2, CRLF3, RAP1B, PCNX4, CCDC14, PKD2L2, NAT1, CRISP3, DOCK3, ARLN, ALKBH1, GCNA, HOOK1, PCDHB7, CMAS, SENP7, TAT, ARFIP1,
GGNBP2, LRBA, GAN, RAP1GDS1, PCDH7, NFE2L3, VMA12, C3orf80, ADGRE5, TNFSF13B, CEP76, EIF1AX, TAX1BP1, C5orf15, MAL2, NEDD8, FBXO48, SCML2, IFNE, FLG, SRP9, THAP5, TMEM209, SLC4A7, COPS2,
MAP3K5, SAMD8, GIMAP6, CERS5, SLC25A17, WDR20, HORMAD1, CD55, THUMPD3, UBL3, SPTLC2, GALNT12, PGAP1, SLC44A5, CYCS, BMP3, ABHD6, RMI1, CX3CR1, CPE, IL26, ZNF527, ZNF697, COQ10B, FAM13C,
SPHKAP, UPP2, LPAR6, HDIP1, ASNS, GOLGA8B, FLRT3, GOLT1B, SGPP1, EIF2A, SDHC, SMYD2, MSL3, BMP2K, EXO1, CALCRL, FGL2, TSGA10, ATP2C1, CGN, RBBP6, PDCD6, PDZD2, TBC1D14, CRLS1,
SMC3, ZBTB21, UBE2K, ANKRD46, UBE2Q1, SMU1, EIF4G2, AKAP19, ASTN2, ENSA, PRR13, ERI1, GATC, HNRNPA2B1, TMEM50A, PHF6, KATNAL2, RFLNB, ARL5A, C2orf68, HPRT1, TIMM23, ZNF585B, FAM76B, C11orf97,
ANKRD20A4P, PIGK, FOS, TTC17, FRY, HCN1, RSL1D1, TCP11L1, SI, CETN1, HSPA2, RCAN1, CSRP3, N4BP2, TMEM87A, SHTN1, WBP2NL, RPAP3, CCNC, UBTD2, HMGN5, TMEM220, SLF1, TET1, FBXO8,
ARL14, VRK3, RBM39, NLN, RIC1, COL6A6, NT5C2, APPBP2, CLEC2D, CDC42BPA, PPM1A, VAMP3, ST6GAL2, FHL5, HAUS5, AVIL, UTP18, PPIA, ICA1L, MAVS, ZNF112, ACTR3, SLC17A6, PIGH, USO1,
KLHL28, ECM2, ZBTB33, BAG4, EFCAB11, PTPRJ, USH2A, AQP4, PBLD, DNAJA2, RAD9B, ZSCAN29, CEP44, TSNAX, TTC19, VSNL1, HNRNPA3, CLDN12, RADX, POP1, BLOC1S5, LOC200726, SPRYD7, PCMTD2, TMEM170B,
THBS2, RICTOR, TACSTD2, ZNF8, PPTC7, TGFA, NUP62CL, MTPAP, ARHGAP31, PRRG4, ANKRD26, VEZT, PJA1, PGS1, ARID4B, ARMC1, OVOL1, ANKRD20A3P, MED28, IMPACT, COG3, ENPP6, CCDC186, FZD7, USP30,
TBC1D24, CREBL2, KIFBP, VPS26A, IPMK, TDRKH, PER3, HMGN3, ZNF529, KLHL2, FKTN, MTSS1, DIRAS2, EYA3, MMD2, MINDY2, TBX3, DDX52, TMCO1, NCBP2, CHST11, CCDC3, CCNG2, FNTA, WASL,
C3orf38, TLK1, SMC4

Gene list: hsa-miR-323-3p
Link: http://www.targetscan.org/cgi-bin/targetscan/vert_70/targetscan.cgi?mirg=hsa-miR-323-3p
